ADGRB3 (Homo sapiens): relations recorded in MSigDB transcription factor motif sets

ADGRB3 has its expression controlled by AR; ATP12A; CDC5L; EGR2; FOXA1; FOXA2; FOXD3; FOXF2; FOXI1; FOXJ1; FOXJ2; FOXL1; GCM1; GFI1; HLF; IL10; MEF2A; MEIS1; NR3C1; ONECUT1; PGR; POU3F2; REPIN1; SREBF1; TCF12.
ADGRB3 has its expression controlled by TGIF1; ZBTB18.